# STXBP5-AS1

Organism: Homo sapiens
Source: miEAA, NPInter mature

microRNAs (1):
- hsa-miR-190b-5p
